Organism: Homo sapiens
Source: Harmonizome dataset ESCAPE Omics Signatures of Genes and Proteins for Stem Cells
Set type: PubMedID
Association: gene-PubMedID associations by PubMedID of publication reporting gene signature
Measurement: association by data aggregation

Genes (697):
GJB3 TMEM70 PITX3 RMND5B HDAC2 TCL1A GALR2 CDCA5 TRMT112 SLC20A1 SLC19A3 HDLBP KLF2 HSPA1L REN UCK2 SUPT7L RPL36 NANOG ST3GAL4 ZNF346 CYP26A1 PEX11B CDC123 METTL18
MSX2 HSPA1B IKBKG FN1 LAMC2 OSR2 SLC39A14 SLC12A7 ZNRD2 GDF7 AGGF1 OTOP1 GINS3 MRPS31 DAPK1 CD1D ZFHX3 GOT1 KLF9 ZNF668 AIFM1 NUP88 SEMA6C PIM1 PIK3R2
VDAC1 TENM4 HCK H2BC15 OSTF1 LRATD1 RARG GPR139 ALKBH3 EPHX4 GADD45G CMKLR2 ANXA7 TRIM34 ZIC5 SH3BP4 DLX5 PTGER3 ARHGAP1 LAPTM5 PHC1 ANKLE2 BTN2A2 DKK1 MYBL2
OGT MGAT3 POLR3B NEFM MAPK4 FOXH1 RBBP5 ZC3H7A DDX5 HOXB1 TCF19 ACY1 DERL2 RFX4 KCNB1 ACP6 FBXL14 ILDR1 SHOX2 CHD9 H2BC3 SPIC TMEM131 GRSF1 GAD2
RFESD RPP14 TGIF1 DBF4 RSRC1 HPS3 ATG2A AKAP19 TMEM143 NRAS PDE6A KIF15 GID8 SF3A2 WNT1 MAX SIRPA CASTOR3P ADGRV1 PAX1 LMBR1 PCDHGB2 UBR7 MRPL38 POLR1H
LIPH NOL12 RIC8B NCK2 DAB1 RHOF SET NDUFA13 NIF3L1 SFRP2 ZNF451 PRKCE PDGFC PALM2AKAP2 DDB1 ANKRD10 TBC1D13 CCDC157 CBX1 MAP2K3 DYNC1I2 VEGFC CRIPTO PPP2R5B UQCC2
MTHFD1 CNN3 AASDHPPT ROR1 ZSCAN10 H1-2 GIN1 OLFML2A ZNF24 ERCC1 PEX1 DPPA3 RBM48 PHACTR1 ZCRB1 CIPC HOXA10 EDN2 PMF1 HOPX SLC9A2 CAMK2N1 SLC30A1 PPP1R15B ARHGAP12
DRG2 SLC26A2 CFAP95 SOX17 SHISA2 SURF6 CCT6A SPRED1 DPH1 STK40 PIP5KL1 COPRS MECR ZC3H10 MAP3K7 KCTD9 DCLRE1C FUNDC1 ADAT2 APOE APOC1 ASXL1 PPHLN1 ATF7IP PCDHGB7
TMEM230 WRAP53 IL10 SEMA6A RBM14 CBX7 VAMP1 FOXRED2 RPS20 TKFC LRRTM3 ZWINT GTF2F2 MEIS1 DET1 BEST3 ARSA ALAD PTGFRN ANKRD6 FBF1 ZFP36L1 AMH SLBP CNIH4
MRPL43 CDX1 TRAPPC5 POLE3 GP5 ATP5IF1 CAPN2 B4GALT3 NODAL SLC5A11 RPAIN H2BC14 PRDM8 BPGM CNPPD1 MYF5 BMP8A ZMYND15 CFAP100 STC2 GMPR2 TCEA3 BCL2A1 TACC3 KBTBD3
ATP5PF PGAP6 GTF3C3 PCDHGB6 ANKRD37 HOXB13 SLC25A3 ATOH1 TUBB4B SRRM2 IL6ST LRRN2 CDK5R2 LRRC2 CASS4 UGT1A5 PYM1 CDKN2AIP PRKDC NSG2 NTN1 SOCS2 TMEFF1 KLHL20 OXCT1
ZBTB40 PITPNC1 TRNT1 DUSP6 DLL1 STK16 MAF C18ORF21 EI24 RAB29 PSPH COX5A PEF1 PHYHIP MGA DHX40 REST MCF2 NRARP NUDT3 RPL5 MSH6 ADIPOR2 SRMS SLC46A3
FBXO15 UHRF2 RLIM PPIL3 ATP5F1E MRPL1 LRPAP1 CDC20 NKX2-2 PPTC7 POU5F1 ST6GAL1 ITGB3BP ENPP2 SOX13 ZFP64 ADPGK AGFG1 CAPN10 IFITM2 CRYL1 MOS ZFP42 MICOS13 GRHL3
MPHOSPH10 EXOC3L1 ETV5 RPL41 TXNDC15 FNDC11 PCYT1A TMCO1 RND2 ADSS2 DUT ID2 HEMK1 NFE2L2 INTS14 TNFAIP1 FMC1 JARID2 ZNF704 ORC1 ADIPOR1 SNX11 SRRM4 FUBP3 TLE4
NDUFS1 AMOTL2 MRPS23 EYA1 NVL PRMT8 ZNF219 SFRP1 FAM174A RPS21 MTVR2 PGGHG GCAT PRPF38A CHRNA4 ZFR2 PLSCR1 ZNF205 HOMER2 INAVA NEFL KIFC3 TRMT11 MRPS2 CDX4
ALG8 GTF2B CWF19L2 CALHM5 CST3 LEFTY2 DIDO1 ZNF646 CENPO VAT1 PRAG1 G2E3 PSMB3 NOTCH1 GSX1 ZNF687 TICRR XRN2 EIF3A LDLRAD4 KCNH3 DPM2 ALDH7A1 H4C12 SLC27A2
NCBP2 IFITM3 HSPA1A SUSD6 USP48 METTL6 NOL9 RBKS PEX3 LOC102723903 ATP10D FGFR2 SYTL1 MCM4 H1-5 ZNF280C PCDHGB1 CCT7 EPC1 NR6A1 B9D1 PCDHGA10 NDUFS2 CHEK1 MB
PLEKHA7 HEXB CDCA7 SFTPD CCDC185 NRSN1 U2SURP DUSP12 KYAT1 RPS12 SMS PTGER2 CCHCR1 CRMP1 R3HDM1 DCAF10 NEUROG1 COPS4 CBX5 PMPCB CDKN2C ADGRA2 HNRNPA1 NEK2 AOX1
WDR47 DYRK3 GAPDH TSSK3 PLEKHJ1 CEND1 EEIG1 PTCH1 SLC7A3 PPP1R16A LRRC1 RPL7A PDPN C9orf43 GOSR1 H2BC13 PTCH2 SF3A1 ATXN7L1 KDM8 STMN2 FRYL TUT1 MOAP1 BABAM2
LEFTY1 CHST5 LFNG CMTM1 C9orf152 SLC4A1AP H2BC17 ZNF280B CAMK1G EPHX2 CASQ2 NUP50 MATCAP1 RIF1 ZNF496 ZNF428 AURKB MAP10 TWNK TMEM168 GRIK4 TFCP2L1 AVPI1 TSSK6 TFAP2C
TCF7 EVX1 NABP1 POLDIP3 ITPKA H2AC25 GRAP2 ANAPC7 REEP3 BOK NDUFB3 SLC25A22 WDR75 EPC2 TRIM16 MIS18BP1 PIP5K1B IL17RD CDCA2 SALL1 NOL3 RHBDD2 TMEM144 BIRC6 HOXB4
RTN4RL1 ENTPD1 TP53BP1 CPSF4L KCTD3 FTSJ1 IFITM1 TIPRL ALDH1A2 CFC1 ZIC2 TRIB3 THBS2 TMOD3 HAS2 SLC6A1 EVC2 SLIT2 LRRC34 NUDT5 H2BC26 MCEE EXOSC6 SLC6A12 HOXD11
ZFYVE16 SDHB RARB ZNF616 PTPRU PPP1R8 UCHL3 FIRRM CDT1 KANSL2 PIERCE1 PPP1R11 GABPA SIL1 PAX9 HNRNPDL MKRN3 NDNF IFT20 JAM2 SCAF4 TMEM129 KAT7 E2F4 MIS12
EBF3 TMEM106B SOX2 PIPOX MSLN KDM2B SLC18A3 PCNA RBM12B ESRP1 ORC2 UBB PER2 UBE2D3 CLDN4 NANP REXO4 ZNF146 KCNRG ITPK1 NFIA DST AP3B2 MED11 SYNGR4
ZMIZ1 G6PD SULF2 PHPT1 IFFO2 CENPP HS6ST2 C9orf78 STAG1 MOB4 DNAJC8 VPS72 MTFR1 TAS1R1 UIMC1 PRDX5 H3C11 HIVEP1 NUCKS1 CTCF IL36G TSEN34 H2AC11 MAP7D3 TBC1D9
MTSS1 RAB4B EVC RPS17 GPA33 DGKA MYO1G RAB33A POMK CDK5RAP1 RPF2 COX5B MACROH2A2 CD38 ZFP57 GPC3 NFKBIA PCDHGA4 ZMAT3 NUFIP2 TEAD1 RAI14 GBF1 MBOAT7 HOOK2
KNG1 ADAMTS4 NEDD8 ZNF655 TXLNG ATG14 ZSCAN26 TFAP2A PDGFA TMEM50A WDR31 CCDC141 PPM1K C3orf18 SNAP91 SYPL2 RPL6 DENND2C RUNDC3A SLC25A40 SPRY2 LMBRD2 PCDHGB3 WT1 HNRNPU
EAPP ATCAY KIAA1143 ETV4 PCDHGA12 FBXO27 CEP95 TBXT AHCYL2 EEF1B2 TCF3 TAF15 COBL LYSMD3 DNAJC27 ZNF408 PAX6 RERG WNT8A CCR6 COX20 H2AX

Gene set: ChIP_POU5F1_18358816
Study: PMID:18358816
